Gene list: MP_ABNORMAL_ACTIVE_AVOIDANCE_BEHAVIOR
Species: Mus musculus
Database: MSigDB 2026.2.Mm, Mammalian Phenotype Ontology
Description: anomaly in the ability to escape a hostile environment to actively avoid the unpleasant or punishing stimuli ( e.g. shock) previously encountered in this environment
Exact source: MP:0002798

Members (18):
- App (amyloid beta precursor protein)
- Cacng8 (calcium channel, voltage-dependent, gamma subunit 8)
- Cnr1 (cannabinoid receptor 1)
- Gpr88 (G-protein coupled receptor 88)
- Gripap1 (GRIP1 associated protein 1)
- Mapk3 (mitogen-activated protein kinase 3)
- Nfix (nuclear factor I/X)
- Nr2f1 (nuclear receptor subfamily 2, group F, member 1)
- Ntan1 (N-terminal Asn amidase)
- Ntm (neurotrimin)
- Pak5 (p21 (RAC1) activated kinase 5)
- Plat (plasminogen activator, tissue)
- Rasgrf1 (RAS protein-specific guanine nucleotide-releasing factor 1)
- Slc6a4 (solute carrier family 6 (neurotransmitter transporter, serotonin), member 4)
- Tacr3 (tachykinin receptor 3)
- Th (tyrosine hydroxylase)
- Wfs1 (wolframin ER transmembrane glycoprotein)
- Wwc1 (WW, C2 and coiled-coil domain containing 1)
